Organism: Homo sapiens
Source: Harmonizome dataset CCLE Cell Line Gene Expression Profiles
Set type: cell line
Association: gene-cell line associations by differential expression of gene across cell lines
Measurement: gene expression by microarray

High expression (681):
ST8SIA3, CELF4, TMEM31, ZNF397, ZCCHC18, ZNF271P, ADPRHL1, CELF5, CFAP298, HDHD2, CNGB1, JMJD6, SMAD4, ZSCAN30, HAUS1, TPGS2, ACAA2, RAB9B, ZNF287, IER3IP1, UNC80, ARK2C, TFDP1, RBM26, ZMPSTE24,
SNRPD1, POLI, RPRD1A, RBM8A, RNF138, PPIE, EXO5, EPC2, COL9A2, KSR2, FANCL, ZNF821, ELAC1, UPF3A, SOX1, KIAA1210, SLC12A1, NALF1, ZFP69B, NECAB2, RLF, HRH3, OAZ2, THOC2, MFSD2A,
PPT1, CFAP20, PAQR3, ZNF793, ZDHHC1, PLA2G12A, MTCL3, OLA1, DTNA, ZFP69, GDI1, HPCAL4, ZNF24, MIR3682, ANKRD18A, TMTC4, BEX1, ESCO1, LOC728392, GRIP1, ZIC5, GABARAPL2, ZNF684, PAK5, PCDHA2,
LOC100506083, FLVCR1, MBNL3, CMIP, NAE1, INTS7, GATAD2B, PAK3, ZFP90, MBD1, ENKD1, TERF2IP, RAB40A, MYCL, ARMCX5-GPRASP2, MIR7-3HG, LOC100507534, TCP10L, RTTN, ZNF594, IRAK1BP1, DLX6, ROCK1, MIAT, SLC25A53,
BMP8B, CAP1, OBI1, SBK1, CER1, ZFP1, FUT9, RBBP8, SUMO1, MAP6, MPDZ, NAT14, C18ORF21, IFT81, TRIT1, HSDL1, LRCH2, SMAP2, ZNF236, SAXO6, RTL8A, PIAS2, DUSP26, ASB3, TCEAL2,
SLC32A1, TMPRSS6, DOK6, FXYD6, PFKFB2, SYT11, ENOX2, TOX3, NR2F1, SRP14, ARHGEF7, CRNDE, CHD9, SLC25A14, ACYP1, ATMIN, RPGRIP1L, TRAPPC8, BEX3, HTATSF1, MORF4L2, AMN1, GRM7, COX4I1, DYNLT2B,
MZT1, DCX, ZIC3, GALR1, PDE1A, CENPBD1P, ELAVL3, TAGLN3, GCK, TRIM46, BRD7, INO80C, SDR42E1, WDR7, RUFY3, TMCO2, DLX1, LRCH3, ONECUT2, CCP110, NSL1, TPPP3, CDH8, GPBP1, TPR,
SHC2, ZIC2, ZNF711, ATP4B, AMBN, SMARCAD1, PLEKHM3, MIB1, PDZD4, GNGT1, TTC9B, SCAMP5, DZIP1, LGALS14, SRRM4, MELTF-AS1, ARID4B, RAB39B, CYB5A, FZD9, EPHA10, RIF1, KIF5C, CSTPP1, DPP6,
DYNC1I1, IST1, ADAT1, GPRASP1, CTXN1, ARL6IP6, VBP1, UPF3B, TMX3, MAP2, BPIFC, KIAA0319, VAMP2, FAM167A-AS1, HNRNPD, PIMREG, C17orf100, GFOD2, SMAD2, WDR17, GINS2, TMSB15B, MATCAP1, AGPAT5, ZNF483,
CKM, ATG10, ZFHX2, ATP5F1A, ZNF25, HSBP1, MBD2, TADA1, MDH1B, GNG3, CCDC171, FZD3, PARD6A, MS4A8, PRRC2C, ZNF268, CACNA1E, TBX5, TAL2, LOC286437, OCRL, RTL6, BEX4, BTBD17, GHRH,
TMTC3, CUL4A, ZNF776, ELAVL1, H4C3, TTTY15, TMEM237, HEXD, ZNF232, CCDC181, ARHGEF26-AS1, SIM1, NOL4, CCDC177, NAP1L3, PCNX2, FANCC, CACYBP, TUBGCP3, RADX, SETBP1, ADNP2, ZNF521, IPO9, ENAH,
MORF4L1, NACAD, PHIP, KIAA1549, APOOL, FAXC, ARMCX5, TXNL4A, CENPV, TRH, FECH, SCAI, SPMIP6, SPEN-AS1, STUM, ATXN7L3B, SOCS6, FOXE3, NUP133, MUM1, MTURN, TTBK1, VAT1L, PSIP1, DIS3,
RIT2, PIK3C3, KCNT2, SNRPE, ZNF154, MICAL2, GNG4, HMGXB4, ZFAT, GAD2, DPY30, ZNF620, TSPYL4, SEPTIN3, MEOX2, IMPACT, PSMC3IP, NYAP1, DOP1A, GADD45G, KIF1A, SCOC, TMSB15A, ARL16, PARP6,
SMAD9, CDKN2B-AS1, CIAPIN1, TMEM74, ORC6, AVP, PUM1, ZNF547, ERI3, CTIF, SDR39U1, ONECUT1, USP9Y, VPS4B, GRIK5, EYA1, SKIC3, FAM131A, HSD11B1L, RMC1, ZNF554, CRMP1, AMZ2P1, NUCKS1, FLJ22184,
CEP41, ZNF721, CEP152, ILDR2, RAB28, RTN1, KIDINS220, ZBTB33, BRD10, SLC25A48, ASPDH, GLT1D1, DPF1, ARB2A, STMN4, TIA1, POU2F1, CHM, KLHL27, UBE2Q1, LHX2, LOC100505797, C18orf54, CLASP1, MLLT11,
CD200, SMCO4, RNF183, TXNL1, RBM24, NPM2, MAP9, S100Z, ARHGEF26, LCMT2, ZNF713, ZNF606, SLC17A8, MORN3, PIN1, CDC16, IGSF1, DGKB, GABPB1-IT1, TIPRL, DPYSL5, KLHL42, DACH1, ZBTB8A, RBM26-AS1,
CEP78, NDRG4, ZNF84, PRDX2, MAD2L1, SARM1, PNISR, C17orf75, TMEM35A, CNKSR2, ME2, ZFP14, MAGEF1, CELF1, PRR14L, AP3M2, ARMCX4, DLL1, APBB1, MZT2B, SUPT16H, PPEF1, VPS4A, MARCHF6, POU4F1,
TPH2, SECISBP2, FTO, SRSF11, C19orf73, SLF1, THAP2, MADD, CSTF3, CBX5, WWOX, NT5M, TIMM21, SYCE1L, ANKRD17, KCNA1, NUF2, EXOC3L1, SLC35F4, RPS6KA6, FN3KRP, KLF12, EYA4, SDHAF4, NGRN,
RBM41, UBE2T, SLC36A4, SYNJ2BP, RUNX1T1, LRRC40, LOC100129917, TP53BP1, BCO1, TMEM121B, MAPK8IP2, ZNF248, ELOB, MCF2L2, CTNNA2, NLGN4Y, ASH1L, AP3B2, PHF21B, KCNC1, ST8SIA5, CACNA1B, ZNF638, ZNF396, SIAH1,
HCN3, MYEF2, LOC645321, LRRC75A, TARDBP, EP400, TMEM132D, ELP2, SLC39A6, SNAPC3, RIPPLY2, PIBF1, TMOD2, TUT4, PGS1, ABAT, BIVM, YTHDF2, CCDC178, INSM2, AFG3L1P, ARL2BP, ZMAT4, NELL1, SCAPER,
KNSTRN, YLPM1, RAB39A, PCID2, NUDT21, CEP290, STK33, ABHD3, SYNJ1, SYN1, GNG8, RALYL, BEX2, AADAT, LHFPL4, VN1R1, DLL3, BRSK2, TMEM151B, CDK10, EGFEM1P, ELAVL4, ZBTB8B, ZNF436-AS1, ZFP3,
NMBR, GPRASP3, CELF3, CDK5R1, APC2, LOC100294362, BBS7, PSME3IP1, ENO2, CRHBP, ERICH3, COQ10A, ZNF189, MIS12, NAPB, UBB, SYTL5, TUBA1A, TTC39C, GXYLT1, TMEM108, RIMS2, GPR137C, NALCN, ASXL3,
CLDN9, LONRF2, DMTF1, ZBED4, TMEM255A, ENHO, PVALB, GNAO1, LOC100499489, DMRT2, C11orf58, GTF2H5, RPAIN, MEX3A, JPH4, BEX5, SALL2, HERC2, RIOK3, RCN2, SOBP, FAM171B, SLC25A4, LOC100507353, ZNF280C,
STXBP5L, ATP6V1G2, SH3GL2, SNTG2, PMF1, GKAP1, HDIP1, ZNF10, ZNF420, ADGRL1, C2orf68, ATRX, CRABP1, TBC1D30, KIFAP3, NFYB, PCSK1N, GDAP1, RNF180, BRD1, ZNF540, PMAIP1, KDSR, ZNF319, FAM241B,
RBMX, VPS45, LOC100129617, MAPRE2, PPP1R17, GNAT3, FNDC5, SERTAD4, LRRC49, ERH, IFT70B, MYOM2, ZNF669, CEP295, LHFPL3, SCAMP1, C22orf42, NABP2, MAPKAPK5-AS1, KLHL22, SCRN3, LIG4, TMEM130, SLITRK1, ACBD6,
BSN, ADAM1A, DYM, SHANK3, SV2A, N4BP2, MBTD1, SLC22A17, ENSA, RELCH, THTPA, AKT3, MARK1, TENM4, PIPOX, ZSCAN18, SIX2, ACTL6B, LOC100507194, ENY2, PROM1, GRIA2, CBFA2T2, THAP11, SIX3,
MEGF11, RRM1, TCEAL3, IQCC, ZNF37A, GPR88, ZBED5, AGL, INSM1, DDHD2, ARGLU1, CLVS2, ISL1, LY6G5B, LOC730098, BLCAP, RANBP6, ASTN1, ZSWIM5, TMEM80, RASSF6, TRAF3IP2-AS1, KIAA0232, TAFA1, STAG2,
ZNF462, RC3H2, RIMBP2, TIGD3, BCLAF1, KHDC1

Low expression (489):
ZMYM6, NAPG, CREBBP, ARHGAP10, GHITM, PHLDB3, ADK, OMP, ETHE1, WBP1L, PIEZO1, LRCH1, CSRNP1, LRP10, ATF6, TRUB1, MGAT1, CMTM6, TRIM68, KAT6B, DDX41, CANX, ELF1, MAPKAPK3, TAOK3,
NRBF2, PCNX3, GSTK1, TMEM127, RBM42, LATS2, SERTAD3, IL1RAPL1, ADGB, EXOSC1, CXCR5, DQX1, TM9SF3, CPTP, IGHD, IDE, GMPPA, COQ10B, H2BC14, CUTC, GLUD1, SRA1, MRPS16, MCRIP2, HMGXB3,
SAT1, MSTN, PLIN3, STT3A, NOC2L, KIF2B, INTS11, SDF4, LOC100133039, SLC25A16, LMAN2, TNIP1, MIMS1, HLA-B, MYL12A, PLEKHO2, TRIM55, ZYX, GLUD2, HLA-C, SLC25A26, TCTN3, WAPL, RRAS, FHOD1,
SEC24C, ZNF641, NANS, RER1, TKT, NGLY1, PMM2, BCL2L12, TMEM120A, SLC35C1, ATG7, GLB1, ACAA1, DCAF4, H1-5, SMTN, GM2A, ANXA11, PRKAA1, ATG2A, MYC, SNORD104, PRKCD, TMEM52, EDEM2,
IRF9, ACTC1, CSNK1A1, MCU, FKBP5, SLC25A28, HLA-E, DNAJB12, TMEM267, FAH, RYR2, BLVRB, LRAT, NIT2, CP, MYH16, SLC5A11, HSPA4, DEPP1, CTBS, COPG1, WWC2-AS2, SLC26A6, ATP6V0E1, RGS14,
SLC66A3, PCTP, EEF1D, PNPO, OR5K1, IL12RB1, PCK2, QARS, TRADD, DNPEP, HIGD2A, ZSWIM8, SLC12A4, LOC286178, XYLT2, SAR1B, LY6D, PTK2B, ASCC1, SGMS1, ETF1, SESN2, AGPAT2, LOC100129476, PEX11G,
NEAT1, LILRA3, COX7A2L, ZBP1, ECD, PLEKHF1, GJA5, ABHD14B, RGS10, SRXN1, ZBTB3, TXNDC11, ORAI1, VTI1A, PLCB3, ALDH18A1, ERCC2, LY6G6E, TAP1, TUBGCP2, MAP4, GALNT10, SUPT20H, TANGO2, LGALS9,
ZFAND4, EIF2AK4, SLC11A1, TBC1D9B, HRCT1, SEC23IP, RRP9, MIPEP, TRIM47, TRAF7, RNF181, ACOT9, SFTPD, MXI1, NPPB, LNPEP, DIAPH1, HAPLN3, TCIRG1, BMP1, CEBPB, TPCN1, TMEM43, HADHB, RASGRF1,
POLD4, RACK1, TIMP1, LINC00028, XPO4, MIR99AHG, NADSYN1, TYRO3P, FAM238C, ECI2, DDO, PLK3, TECRL, LASP1, GNG5, CYB561D2, TMEM9B, RFT1, OLR1, JADE2, ZNF474, TRAV36DV7, MOB1A, CCDC61, EFCAB14,
NCOA4, LDAF1, SERTAD1, ART1, PDGFRB, VWA1, TXN, STK17A, NPM1, S100A11, ZDHHC24, NUDT18, DHRS7B, RRBP1, HOXA-AS3, PEPD, CALCOCO2, NEUROD4, ANG, SLCO1B1, CDR2, HYCC1, LOC100126784, GRK6, P4HA1,
RARS1, PPRC1, MAT2B, RFX2, ANXA1, MED15, MYH9, EMC3, COL4A5, PVT1, UNC93B1, OSTF1, GYG1, PDLIM7, SUPV3L1, VCPIP1, INSRR, RIOX2, SLC35F6, IMP4, MVP, IDUA, SLMAP, TRIM38, AVPI1,
IMPDH2, CCDC6, GORASP1, TCOF1, HPS3, HIF1AN, REEP4, H2AC16, CTSC, NQO2, PRDM8, POU2AF2, GRIK1, IMPDH1, ABI1, STYX, RPS6KA4, CLINT1, ABITRAM, PNLIP, PIGT, TRNT1, ERLIN1, LIPA, NAGPA,
FEZ2, YBX3, SSPOP, MRPS22, HARS1, IBTK, ATL3, REST, MORN1, HERC4, MATN4, PPARA, FYCO1, CTSA, MT1X, EFR3A, SLK, CACNA1F, HLA-F, CDC23, GRIN2A, CLEC7A, DEFB123, RNASE1, CYLC1,
TGFBR2, LRRC18, ICAM3, PTPN23, EDEM1, RRP12, ALPP, B4GALT7, TRIOBP, SP110, IRF1, HOXA11-AS, RNF31, CAST, IK, PCOLCE, TMBIM6, STAMBPL1, TNFRSF9, RNH1, PSMG2, ALDOA, NSUN5, SLC26A8, HLA-DPB1,
MAP7D2, REN, TRIM8, COL7A1, RBKS, LGALS1, CEBPE, CAMK2A, KRT76, FAM47C, NOBOX, ICOSLG, BLOC1S3, RTP3, CCDC9, MMS19, SPATA31H1, HARS2, S100A10, NOD1, TMEM196, SAR1A, MIR23AHG, SYPL1, SEL1L,
TRIP10, DOCK6, ZNF792, TRAV5, XGY2, HHATL, TMED5, CASP7, TRIM21, C5orf46, LOC100507616, LINC00545, HOXB2, ARPC4, KCNC4, HMCN1, HBBP1, SHC1, HTR5A, GARIN5B, MIXL1, BET1L, ANXA7, LDLRAP1, EHD4,
FEM1C, UQCRC1, NUBP1, NUDT22, DDX21, NADK2, OXA1L, VTN, EPB41L2, RDH13, TSPAN17, BRMS1, STX4, HSPA9, TNIP3, SIPA1, SLC25A43, NAGA, ZC3H12A, SLC4A11, ARMH3, SLU7, BMS1, NOP16, RPN1,
BNIP1, HGFAC, NCLN, IL36RN, SUCLG2, KCNE2, CFAP58, GSTP1, SIRPB1, ZFP36L2, SAMD9, SERPINB6, HLA-J, REEP3, COX15, NRG2, FXYD4, BCL3, TMEM245, PIR, CDX1, PPIC, AVL9, CIB1, ALOX5,
RSU1, TMED7, APOL1, CHRDL2, SUMF1, SPATA20, NKX6-1, TYMP, HEMK1, ARSA, WNT7A, TRAF3, CNN2, RANBP3L, SPPL2C, STBD1, CDRT15L2, NR1D1, ECPAS, SLC10A3, ODAD1, SEC24A, SLC35D1, SLC30A1, TTC12,
WFDC13, SLC39A11, TTLL9, PGGT1B, ARFGAP1, ARL8B, LOC643733, SPMAP2, CBY2, NFKBIZ, CEACAM1, MIR1915HG, HPD, LPCAT3

Gene list: NCIH1963
disease: carcinoma; small cell lung cancer (Cell Line Ontology, CLO_0008034)
